Relations of Homo sapiens EXOSC3 in curated interaction databases, through Pathway Commons

EXOSC3 interacts with ABCA9 (HPRD) [PMID 11719186, 15175153]; AICDA (IntAct/BioGRID) [PMID 21255825]; APP (BioGRID) [PMID 21832049]; ARFGEF1 (BioGRID) [PMID 35831314]; ATP5F1D (BioGRID) [PMID 15231747]; BAP1 (BioGRID) [PMID 35446349]; C1D (IntAct/BioGRID) [PMID 26186194, 28514442, 33961781]; CDK5RAP1 (BIND/IntAct/BioGRID/HPRD) [PMID 15231747]; CDK9 (BioGRID) [PMID 26209609]; CERT1 (IntAct/BioGRID) [PMID 26186194, 28514442, 33961781]; CIT (BioGRID) [PMID 31586073]; CLTCL1 (BioGRID) [PMID 33961781]; DCAF13 (BioGRID) [PMID 29499938]; DDRGK1 (BioGRID) [PMID 32807901]; DDX17 (IntAct/DIP) [PMID 18334637]; DDX24 (BioGRID) [PMID 35864588]; DIS3 (IntAct/BioGRID/HPRD) [PMID 11719186, 20531386, 20531389, 21255825, 33961781]; DIS3L (IntAct/BioGRID) [PMID 20531386, 20531389, 23756462, 24981860, 26186194, 26496610 and 2 more]; DOT1L (BioGRID) [PMID 35850772]; DRG1 (BioGRID) [PMID 35271311]; EFTUD2 (BioGRID) [PMID 28515276]; EGFR (BioGRID) [PMID 28065597]; EIF4E2 (IntAct/BioGRID) [PMID 24981860]; EIF4G3 (BioGRID) [PMID 35831314]; ENG (IntAct/BioGRID) [PMID 31540324].
EXOSC3 interacts with ESR1 (IntAct/BioGRID) [PMID 31527615]; EXOSC1 (IntAct/DIP/BioGRID/HPRD) [PMID 11719186, 20531389, 21255825, 24981860, 25043052, 26186194 and 5 more]; EXOSC10 (IntAct/DIP/BioGRID/HPRD) [PMID 11719186, 17545563, 20531386, 20531389, 21255825, 22939629 and 8 more]; EXOSC2 (IntAct/DIP/BioGRID/HPRD) [PMID 11719186, 16396833, 17545563, 20531389, 21255825, 22939629 and 9 more]; EXOSC4 (BIND/IntAct/DIP/BioGRID/HPRD) [PMID 11719186, 15231747, 17545563, 20531386, 20531389, 21255825 and 10 more]; EXOSC5 (BIND/IntAct/DIP/BioGRID/HPRD) [PMID 11719186, 12419256, 15231747, 17185417, 20531389, 21255825 and 10 more]; EXOSC6 (IntAct/DIP/BioGRID/HPRD) [PMID 11719186, 20531389, 21255825, 24981860, 25043052, 26186194 and 3 more]; EXOSC7 (IntAct/DIP/BioGRID/HPRD) [PMID 11719186, 20531389, 21255825, 24981860, 25043052, 26186194 and 4 more]; EXOSC8 (BIND/IntAct/DIP/BioGRID/HPRD) [PMID 11719186, 15231747, 17545563, 20531389, 21255825, 24981860 and 5 more]; EXOSC9 (IntAct/DIP/BioGRID/HPRD) [PMID 11719186, 12788944, 17545563, 20531389, 22939629, 24981860 and 7 more]; EZH2 (BioGRID) [PMID 27634302]; FBL (BioGRID) [PMID 26344197]; FBXW7 (BioGRID) [PMID 33658012]; FOXA1 (BioGRID) [PMID 27926873]; G3BP2 (BioGRID) [PMID 35271311]; GABARAPL2 (IntAct) [PMID 20562859]; GIGYF2 (IntAct/BioGRID) [PMID 24981860]; GRB10 (IntAct/BioGRID) [PMID 31980649]; H2BC10 (BioGRID) [PMID 34079125]; H2BC4 (BioGRID) [PMID 34079125]; H2BC6 (BioGRID) [PMID 34079125]; H2BC7 (BioGRID) [PMID 34079125]; H2BC8 (BioGRID) [PMID 34079125]; H4C1 (BioGRID) [PMID 30804502]; H4C11 (BioGRID) [PMID 30804502].
EXOSC3 interacts with H4C12 (BioGRID) [PMID 30804502]; H4C13 (BioGRID) [PMID 30804502]; H4C14 (BioGRID) [PMID 30804502]; H4C15 (BioGRID) [PMID 30804502]; H4C16 (BioGRID) [PMID 30804502]; H4C2 (BioGRID) [PMID 30804502]; H4C3 (BioGRID) [PMID 30804502]; H4C4 (BioGRID) [PMID 30804502]; H4C5 (BioGRID) [PMID 30804502]; H4C6 (BioGRID) [PMID 30804502]; H4C8 (BioGRID) [PMID 30804502]; H4C9 (BioGRID) [PMID 30804502]; HBS1L (IntAct/BioGRID) [PMID 24981860, 26186194, 27345150, 28514442, 33961781]; HDGF (IntAct/BioGRID) [PMID 21907836]; HNRNPL (BioGRID) [PMID 28611215]; HSP90AB1 (BioGRID) [PMID 35831314]; IFI16 (BioGRID) [PMID 25693804]; JUN (IntAct) [PMID 25609649]; KHSRP (BIND) [PMID 15175153]; KIF14 (BioGRID) [PMID 31586073]; LIN28A (IntAct) [PMID 34816099]; MARCHF8 (BioGRID) [PMID 32614325]; MEN1 (BioGRID) [PMID 35850772]; MLLT3 (IntAct/BioGRID) [PMID 26186194, 28514442, 33961781]; MNDA (IntAct/BioGRID) [PMID 25665578].
EXOSC3 interacts with MPHOSPH6 (IntAct/BioGRID) [PMID 20531389, 24981860, 26186194, 26344197, 28514442, 28877463 and 2 more]; MTREX (IntAct/BioGRID/HPRD) [PMID 11719186, 24981860, 26186194, 28514442, 33961781, 35831314]; MYC (BioGRID) [PMID 29467282, 36424410]; NPM1 (BioGRID) [PMID 35271311]; NXF1 (BioGRID) [PMID 22658674]; OAS3 (IntAct/BioGRID) [PMID 30833792]; OASL (IntAct/BioGRID) [PMID 30833792]; OPTN (BioGRID) [PMID 33545068]; OSTM1 (BioGRID) [PMID 32188736]; P4HB (BioGRID) [PMID 35831314]; PALS2 (HPRD) [PMID 11719186]; PARN (HPRD) [PMID 11719186]; PLEKHA4 (BioGRID) [PMID 31091453]; POLA1 (BioGRID) [PMID 35831314]; PPP2CA (BioGRID) [PMID 35831314]; RACK1 (BioGRID) [PMID 35271311]; RARA (BioGRID) [PMID 35271311]; RBM7 (IntAct/BioGRID) [PMID 24981860, 26186194, 26496610, 28514442, 33961781]; RECQL4 (BioGRID) [PMID 29229926]; RNF123 (BioGRID) [PMID 29676528]; RNFT1 (BioGRID) [PMID 32614325]; RRP1B (IntAct) [PMID 20926688]; SIRT6 (BioGRID) [PMID 34244565]; SRP68 (BioGRID) [PMID 35271311]; STAU1 (BioGRID) [PMID 36232890].
EXOSC3 interacts with TAF1 (BIND) [PMID 12808131]; THOP1 (IntAct/BioGRID) [PMID 24981860]; TPT1 (BioGRID) [PMID 35271311]; TRIM25 (BioGRID) [PMID 29117863]; TRIM28 (BioGRID) [PMID 29955894]; TSKS (BioGRID) [PMID 33961781]; TSR2 (IntAct/BioGRID) [PMID 32296183]; UFL1 (BioGRID) [PMID 32807901]; WDR43 (BioGRID) [PMID 33961781]; WDR75 (BioGRID) [PMID 33961781]; WWP2 (BioGRID) [PMID 31048545]; ZC3H18 (BioGRID) [PMID 29298432]; ZC3HAV1 (IntAct/DIP) [PMID 21876179]; ZCCHC8 (IntAct/BioGRID) [PMID 24981860, 26186194, 28514442, 33961781]; ZNF131 (BioGRID) [PMID 26841866]; ZRANB1 (BioGRID) [PMID 35944360].
EXOSC3 is affected by magnesium(2+) (IntAct) [PMID 14681455, 17174896, 20531386, 23352926, 23439679, 23910895 and 2 more].
EXOSC3 is in a complex with DIS3 (IntAct/CORUM) [PMID 11719186, 14681455, 17174896, 20531386, 23352926, 23439679 and 3 more]; DIS3L (IntAct/CORUM) [PMID 14681455, 17174896, 20531386, 20531389, 23352926, 23439679 and 3 more]; EXOSC1 (IntAct/CORUM) [PMID 11719186, 14681455, 17174896, 20531386, 20531389, 23352926 and 4 more]; EXOSC10 (IntAct/CORUM) [PMID 11719186, 14681455, 17174896, 20531386, 20531389, 23352926 and 4 more]; EXOSC2 (IntAct/CORUM) [PMID 11719186, 14681455, 17174896, 20531386, 20531389, 23352926 and 4 more]; EXOSC4 (IntAct/CORUM) [PMID 11719186, 14681455, 17174896, 20531386, 20531389, 23352926 and 4 more]; EXOSC5 (IntAct/CORUM) [PMID 11719186, 14681455, 17174896, 20531386, 20531389, 23352926 and 4 more]; EXOSC6 (IntAct/CORUM) [PMID 11719186, 14681455, 17174896, 20531386, 20531389, 23352926 and 4 more]; EXOSC7 (IntAct/CORUM) [PMID 11719186, 14681455, 17174896, 20531386, 20531389, 23352926 and 4 more]; EXOSC8 (IntAct/CORUM) [PMID 11719186, 14681455, 17174896, 20531386, 20531389, 23352926 and 4 more]; EXOSC9 (IntAct/CORUM) [PMID 11719186, 14681455, 17174896, 20531386, 20531389, 23352926 and 4 more]; MPHOSPH6 (CORUM) [PMID 20531389].